hexose transmembrane transporter activity (GO:0015149)
Homo sapiens, miEAA, GO Annotations indirect mature

microRNAs (41):
- hsa-miR-379-5p
- hsa-miR-7151-3p
- hsa-miR-6765-3p
- hsa-miR-3529-5p
- hsa-miR-6805-3p
- hsa-miR-3606-3p
- hsa-miR-4446-5p
- hsa-miR-6740-3p
- hsa-miR-129-5p
- hsa-miR-4307
- hsa-miR-4451
- hsa-miR-649
- hsa-miR-5189-3p
- hsa-miR-4742-3p
- hsa-miR-3157-5p
- hsa-miR-181b-3p
- hsa-miR-6890-3p
- hsa-miR-188-3p
- hsa-miR-335-5p
- hsa-miR-5691
- hsa-miR-4789-3p
- hsa-miR-6504-3p
- hsa-miR-3622b-3p
- hsa-miR-1224-3p
- hsa-miR-4650-3p
- hsa-miR-1260b
- hsa-miR-3622a-3p
- hsa-miR-3156-3p
- hsa-miR-33a-3p
- hsa-miR-1264
- hsa-miR-466
- hsa-miR-1260a
- hsa-miR-4643
- hsa-miR-4691-3p
- hsa-let-7e-5p
- hsa-miR-4778-3p
- hsa-miR-181b-2-3p
- hsa-miR-4711-5p
- hsa-miR-653-3p
- hsa-miR-4438
- hsa-miR-4420
